# embryonic neuroblast

Organism: Drosophila melanogaster
Source: Alliance of Genome Resources curated wild-type expression

Any neuroblast of the embryo.

Genes expressed here (43):
- ac (achaete): (embryonic stage, in situ reporter) PMID:17457927
- tbrd-2 (testis-specifically expressed bromodomain containing protein-2): (embryonic stage 12, in situ reporter) PMID:22174086; (embryonic stage 11, in situ reporter) PMID:22174086; 3 more
- AP-2mu (Adaptor Protein complex 2, mu subunit): (dorsal closure stage, RNA in situ) PMID:10375633; (embryonic stage 14, RNA in situ) PMID:10375633; 9 more
- Dr (Drop): (late extended germ band stage, immunohistochemistry) PMID:18296030; (embryonic stage 11, immunohistochemistry) PMID:18296030; 3 more
- cas (castor): (late extended germ band stage, in situ reporter) PMID:22174086; (embryonic stage 13, in situ reporter) PMID:22174086; 3 more
- grh (grainy head): (embryonic stage 10, in situ reporter) PMID:22174086; (late extended germ band stage, in situ reporter) PMID:22174086; 3 more
- pdm2 (POU domain protein 2): (embryonic stage 10, RNA in situ) PMID:15345045; (embryonic stage 12, RNA in situ) PMID:15345045; 1 more
- lbe (ladybird early): (embryonic stage 11, RNA in situ) PMID:9006070; (embryonic stage 10, RNA in situ) PMID:9006070
- trio (trio): (embryonic stage 12, RNA in situ) PMID:10798396; (embryonic stage 10, RNA in situ) PMID:10798396; 3 more
- CaMKII (Calcium/calmodulin-dependent protein kinase II): (embryonic stage 10, RNA in situ) PMID:10403830; (embryonic stage 14, RNA in situ) PMID:10403830; 4 more
- spdo (sanpodo): (embryonic stage 11, immunohistochemistry) PMID:12919675; (embryonic stage 13, immunohistochemistry) PMID:12919675; 3 more
- trsn (translin): (embryonic stage 9, immunohistochemistry) PMID:17275950; (embryonic stage 8, immunohistochemistry) PMID:17275950
- onecut (onecut): (embryonic stage 10, immunohistochemistry) PMID:11025207; (early extended germ band stage, immunohistochemistry) PMID:11025207; 12 more
- stau (staufen): (embryonic stage, immunohistochemistry) PMID:9888987
- ed (echinoid): (embryonic stage 11, RNA in situ) PMID:19519879
- ey (eyeless): (embryonic stage 10, immunohistochemistry) PMID:17900877; (embryonic stage 11, immunohistochemistry) PMID:17900877; 1 more
- SoxN (SoxNeuro): (embryonic stage 10, RNA in situ) PMID:10781960
- insc (inscuteable): (embryonic stage, in situ reporter) PMID:9651493
- gro (groucho): (embryonic stage 9, immunohistochemistry) PMID:17898168
- sna (snail): (extended germ band stage, in situ reporter) PMID:1644293; (embryonic stage 11, RNA in situ) PMID:10393112; 3 more
- Sec10 (Secretory 10): (late extended germ band stage, RNA in situ) PMID:12453153; (embryonic stage 14, RNA in situ) PMID:12453153; 8 more
- Cph (Chronophage): (embryonic stage 14, in situ reporter) PMID:36069896; (embryonic stage 16, in situ reporter) PMID:36069896; 5 more
- Oli (Olig family): (embryonic stage 10, RNA in situ) PMID:18795949; (embryonic stage 11, RNA in situ) PMID:18795949
- gsb-n (gooseberry-neuro): (embryonic stage 12, RNA in situ) PMID:3123319
- ftz (fushi tarazu): (embryonic stage 12, in situ reporter) PMID:18296030; (embryonic stage 11, in situ reporter) PMID:18296030; 7 more
- stg (string): (embryonic stage, in situ reporter); (embryonic stage 16, in situ reporter) PMID:10101114; 4 more
- Myc (Myc): (embryonic stage 9, immunohistochemistry) PMID:17898168
- Ubc7 (Ubiquitin conjugating enzyme 7): (embryonic stage 10, RNA in situ) PMID:10880487
- sqz (squeeze): (embryonic stage 13, in situ reporter) PMID:22174086; (embryonic stage 12, in situ reporter) PMID:22174086; 3 more
- hbn (homeobrain): (embryonic stage 16, immunohistochemistry) PMID:31271353
- Rx (Retinal Homeobox): (embryonic stage 17, immunohistochemistry) PMID:27455861; (embryonic stage 16, immunohistochemistry) PMID:31271353
- nab (nab): (late extended germ band stage, in situ reporter) PMID:22174086; (embryonic stage 13, in situ reporter) PMID:22174086; 3 more
- wor (worniu): (embryonic stage 10, immunohistochemistry) PMID:11285234
- nerfin-1 (nervous fingers 1): (embryonic stage 10, RNA in situ) PMID:17714701; (embryonic stage 12, RNA in situ) PMID:17714701; 1 more
- Doc2 (Dorsocross2): (embryonic stage 16, immunohistochemistry) PMID:31271353
- mira (miranda): (embryonic stage, immunohistochemistry) PMID:9888987
- glu (gluon): (embryonic stage 15, RNA in situ) PMID:11102367; (embryonic stage 13, RNA in situ) PMID:11102367; 8 more
- vvl (ventral veins lacking): (embryonic stage 11, in situ reporter) PMID:22174086; (embryonic stage 12, in situ reporter) PMID:22174086; 3 more
- Toll-6 (Toll-6): (embryonic stage 11, RNA in situ) PMID:12617819
- gkt (glaikit): (embryonic stage 10, RNA in situ) PMID:10940635; (embryonic stage 11, RNA in situ) PMID:10940635
- dpn (deadpan): (embryonic stage 17, immunohistochemistry) PMID:27455861
- ind (intermediate neuroblasts defective): (embryonic stage 9, RNA in situ) PMID:17900877; (embryonic stage 5, RNA in situ) PMID:17900877; 6 more
- ct (cut): (embryonic stage 11, in situ reporter) PMID:22174086; (late extended germ band stage, in situ reporter) PMID:22174086; 3 more

Further genes annotated to more specific terms (38):
CenB1A Kr tll nub spir elav NetA en lov rst mir-124 zfh1 numb ase HGTX CG7379 l(1)sc Men Stam Ank2 Tl CG45075 toy shep Hem
svp repo sc pros cdi esg timeout so Kr-h1 Spc105R vnd gcm ab

Identifier: FBbt:00001332
Parent terms: is a developing embryonic structure; is a neuroblast; part of presumptive embryonic/larval nervous system
Child terms with annotated genes: embryonic glioblast (4); anterior protocerebral neuroblast (1); central protocerebral neuroblast (3); posterior protocerebral neuroblast (4); MP1 precursor (4); embryonic ventral midline neuroblast (37)
